Organism: Caenorhabditis elegans
Source: Alliance of Genome Resources disease annotations
Evidence codes: IEA electronic annotation

Associated genes (1):
- mtm-5 (Myotubularin-related protein 5): implicated via orthology, IEA based on SBF2 (Hsa), Sbf2 (Mmu)

Disease: Charcot-Marie-Tooth disease type 4B2
A Charcot-Marie-Tooth disease type 4 that has material basis in mutation in the SBF2 gene.
Identifier: DOID:0110190
Synonyms: Charcot-Marie-Tooth disease, demyelinating, type 4B2; Charcot-Marie-Tooth Disease Type 4B2, with Early-Onset Glaucoma; Charcot-Marie-Tooth Disease, With Focally Folded Myelin Sheaths, Autosomal Recessive, Type 4B2; Charcot-Marie-Tooth neuropathy type 4B2; Charcot-Marie-Tooth neuropathy type 4B2, with early-onset glaucoma; CMT4B2
Parent terms: is a Charcot-Marie-Tooth disease type 4; is a autosomal recessive disease; is a Early-Onset Glaucoma
